Organism: Homo sapiens
Source: Enrichr library Enrichr Users Contributed Lists 2020
Set type: gene lists contributed by users
Resource: https://maayanlab.cloud/Enrichr

Genes (322):
ABCC5 ABCE1 ACOT7 ACP1 ACTN3 ADGRL1 ADNP2 AGO3 AGPS AGTRAP AHDC1 AHSA1 AK6 AMPD2 APAF1 API5 APPL1 ARHGAP11A ARHGAP5 ARID5B AS3MT ATF7IP BANP BEGAIN BEX1
BEX2 BROX BSN BTBD8 BUB3 BUD13 CAAP1 CALM3 CCDC88C CCNY CDC123 CDC40 CDC5L CDC7 CDCA8 CDK17 CDK6 CEBPE CEP120 CEP131 CEP192 CEP295 CFAP97 CHD9 CHN1
CKAP2 CLIP4 CLK3 CNKSR3 CNOT2 CPQ CTNNAL1 CYLD DCAF13 DCAF4 DCAF4L1 DCAF4L2 DCP1B DCUN1D2 DDR1 DDX31 DDX6 DHX58 DIS3L DNAJB4 DNAJC8 DPP3 DPYSL2 E2F7 EFTUD2
EHD4 EIF3M EIF4A1 ELAVL1 ELP3 ENO2 EPB41L1 EPG5 ERCC6 ETAA1 EWSR1 EXOC6 FAM117B FAM169A FAM219B FBRS FHL2 FLVCR1 FNBP1 FRS2 FUBP3 GART GEMIN8 GPATCH1 GPKOW
GPSM1 GRIPAP1 GTPBP4 HAGH HAUS8 HINT3 HNRNPF HNRNPU HOXA1 HSDL1 INCENP INO80 INSR IRF7 JAK3 JAM3 KDM4A KIF24 KLF3 KNOP1 KPNB1 KPTN LARP1B LDLR LRP10
LRRC58 LTN1 LYPD4 MAGED2 MAK16 MAP9 MAPRE3 MAST3 MBD2 MBD4 MCM2 MCM7 MED4 MEN1 MEPCE MFSD6 MICALL1 MKNK1 MSMO1 MST1 MST1L MTMR14 MTMR3 MYCBP2 MYL12A
MYL12B MYL6 MYO1B NAA11 NACA NACC1 NCBP2 NCBP2L NCKAP5L NDEL1 NEDD4L NEK2 NFATC2 NFATC2IP NHP2 NHSL1 NHSL2 NIT1 NLRP3 NOAZFP NOL6 NOP58 NSUN5 NSUN5P2 NUP98
ORC6 PARD6B PARN PARP14 PBX2 PDE8A PDLIM1 PDS5A PHACTR2 PHF21A PHLDB2 PIAS4 PIK3C2A PIK3C3 PIK3R2 PIN1 PLEKHA8 PLEKHA8P1 PLEKHG4 PLS3 PMS1 PNO1 POLDIP3 POLR2B PPA1
PPIA PPID PPP1R16B PRMT1 PSMB9 PTK2 PTPRK RABEP1 RABEPK RAD23B RAD54B RAD54L2 RALGPS1 RAP1GAP2 RASGRP2 RB1 RBBP4 RBM34 RBM4B RBM6 RCAN1 RCC1 REEP4 RNF20 RNF5
RNMT RORC RPGRIP1L RPL4 RPRD2 RPS8 RPSA RPSA2 RTN3 SBNO1 SCAF8 SCCPDH SEC23IP SEC24C SH3GLB2 SHB SIGIRR SIMC1 SIRT2 SLAMF6 SLC35G2 SMARCAL1 SMC2 SNAPIN SNRNP200
SNX9 SORBS1 SORT1 SPATS2L SPDL1 SPIRE1 SPTBN2 SRCAP SRP9 STAM SVIL TAF6 TANGO6 TBC1D4 TBP TDP2 TERF2IP TMED8 TMEM185B TMEM39B TMEM9B TOM1 TOM1L2 TRIM56 TRIOBP
TSEN54 TSHZ1 TUBA8 TUBGCP3 TXNL4A TXNRD1 TYR UBE2M UBE2O UBQLN4 UNC13C UNC13D UNC93B1 USP16 USP20 USP33 USP37 USP38 UVSSA VANGL2 VAV2 VBP1 VCPIP1 WASL WDR36
WDR75 WIPI2 WIZ XAB2 XRCC5 YLPM1 ZBED4 ZBTB10 ZBTB7B ZC3H6 ZCCHC8 ZFP1 ZNF267 ZNF420 ZNF473 ZNF507 ZNF598 ZNF655 ZNF836 ZNF841 ZYX ZZEF1

Gene set: Urea pTyr
